lateral part of MPO
Mus musculus, Enrichr library Allen Brain Atlas

Set type: genes expressed above or below the brain average in a brain structure
Resource: http://www.brain-map.org/

Up-regulated or higher (301):
Crim1, Zbtb5, Pitpnm1, Rcn1, Gpr62, Tlx2, Esr2, Pmch, Rpl3l, Thsd1, Otp, Ndufa12, Trp53bp1, P3h3, Ralb, Gramd1a, Rpl8, Trpm6, Map3k15, Pak3, Arhgap27, Galns, Rhbdd2, Anapc4, Avp,
Magel2, Trim66, Mcm4, C5ORF42, Ssbp4, Baiap3, Kcnv2, Itgb3, Zfhx3, Tfcp2, Exoc3l2, Pgr, Wdr6, Arvcf, Celsr3, Pcdh11x, Cib2, Wnt16, Pcdh17, Or51a7, Rps15, Tmed4, Coq8b, Itih3, S100pbp,
Cd200, Glg1, Maged1, Donson, Ccnj, Gpc3, Pgrmc1, Tac2, Pla2g4f, Lrrc45, Prmt2, Arhgap36, Rtl3, Rps21, Col25a1, Nipal4, ZNF726, Tbc1d10c, Rtl5, Hap1, Cirbp, Aamp, Oit3, Cybb, Rps12,
Nnat, Tfap2e, Zcchc12, Pola1, Fgd6, Cdkn2c, Ar, Topors, Pbx1, Sdc2, Entpd1, C17ORF58, Tmem215, Erp29, Grik1, Kprp, Gad2, Trpm5, Or4k5, Scg2, Pnoc, Greb1, Gal, Fezf1, Catsperg2,
Mettl1, Nasp, Tcerg1l, Ssr1, Zfr, FAM127C, Zbtb7b, Zdbf2, Lmod3, Blcap, Ssh1, Pafah1b2, Aldh18a1, Hnrnpd, Nenf, Fhl1, Atxn1, Fxyd6, Nipal3, Gad1, N4bp1, Ddx39b, Colec11, LOC728392, Gabrq,
Sema4g, Prpsap2, Rpf2, Mesd, Hs6st2, C4ORF33, Tlr9, Peg10, Nat8, Gemin5, Hoxa10, Sgo2a, Reg4, Ulk3, Ngb, Arx, Tox4, Nrsn2, Coq7, Magohb, Trh, Sgsm1, Nr2c1, Isyna1, Nt5c1b,
Arl5b, P2rx1, Spcs2, Rgs10, Ppm1m, Ptpro, Gpr101, Brd1, Pcdhgc3, Col2a1, C12ORF10, Tsn, Esr1, Tubg2, Rpl14, Phf5a, Slc13a1, Frmpd2, Gnb3, Oprk1, Gabrg1, Tmem183a, Pik3ip1, Eno4, Usp11,
Rbm6, Ap4m1, Resp18, Pkd1, Hsd11b1, Trpc5, Pex7, Pcdh8, Bex4, Ubl5, Exosc7, Gpx3, SERPINA1, Rps19, Igf2bp1, Rxfp3, Gdpd2, Cdk5rap1, Mest, Spint2, Xpc, Ascl1, LOC102288414, Amacr, Pheta2,
Col6a2, Morn1, Coro1c, Hip1r, Hal, Txndc5, Rab27b, Zbtb33, Scml4, Arl10, Tmem161b, Unc5d, Hdac11, Mpo, Stard3nl, Adam28, Slc67a1, Fbxo10, KIAA0895, Hdac6, Sigirr, Ecel1, Mknk1, Podxl2, Cd99l2,
Dnajb4, Arr3, Ccn4, ZNF483, Usp29, C22ORF23, Fam53a, Rfesd, Rps23, Mttp, Tcea1, Tmem190, Fxyd4, Gpr22, Faim2, Rhbg, Cnpy4, Snapc2, C2ORF44, Slc38a10, Trex1, Vat1, Dock6, Nts, Ddx55,
Nlrc5, Dync2h1, Adamts18, Ndn, Calcr, Oxt, Pcdh18, Pcsk1n, Ankrd1, Impg1, Pds5b, Pdzrn4, C15ORF26, Pcbp4, Epm2aip1, Ece2, Tex22, Rpl13a, Shmt1, Gnl3l, Arl6, KIAA1024L, Efna5, Galr1, Map6d1,
Daxx, Arid3a, Cct6b, Cdk5rap3, Bsdc1, Ifit1bl2, Sytl4, Fstl5, Tmem86a, Ppp1r3a, Grb10, Get1, Heatr1, Dicer1, Trim55, Kiss1r, Slc25a34, Txndc2, Eef1b2, Xrra1, Txndc11, Rps26, Ripk3, Rwdd2a, Cadm1,
Map3k11

Down-regulated or lower (300):
Abcb8 Abhd6 Acer2 Acox3 Actl6a Adcy1 Adipor1 Adora1 Agtpbp1 Ak8 Apobec2 Arl6ip4 Asah2 Asap1 Atp2c1 Atp6v0a1 Avpr2 B3galt4 Bag5 Barx1 Bicd2 Bin3 Brsk2 Btbd2 Bzw2
C11ORF87 C12ORF5 C14ORF159 C16ORF59 C1ORF228 C4ORF50 C5ORF52 Capn1 Ccdc43 Ccdc60 Ccdc91 Ccno Cd164l2 Cdc37 Cdk5 Cdk5rap2 Cenpw Cep43 Chrna5 Clgn Clpb Coq9 Coxfa4l2 Cpeb3 Cpm
Cps1 Cybrd1 Cytl1 Dclk1 Ddx49 Dexi Dhrs4 Dhx16 Dnaaf10 Dnajc1 Dph1 Dusp12 Ehmt2 Ell2 Elp4 Eml4 Eno1 Epha8 Ephx3 Epn3 Ercc3 Ercc6l Evx2 Exoc3l Farp1
Fbxl15 Fbxo16 Fbxo46 Foxi1 Fsd1l Fxyd3 Galnt9 Gfod1 Glrx3 Glrx5 Glt1d1 Gnaz Gnb5 Golt1a Gpr12 Gpr151 Gramd1b Gramd2a Grsf1 Gspt1 Gtf2a1 Gtf2e1 Gtpbp1 Hapln2 Has2
Haus3 Hdac9 Hectd3 Herpud2 Hkdc1 Hs1bp3 Inpp4a Ints6l Irag2 Itsn2 Jund Kazald1 Kcnj11 Kcnj3 Kcnn1 KIAA0586 KIAA0825 KIAA1045 KIAA1522 Kif13b Kif1c Kif2b Krt73 Krt76 Krt77
Kyat3 Lamtor3 Larp6 Lim2 Lin28a Lmf1 Lrguk Lrrfip1 Lrrtm3 Lta Mageb18 Bap1 Man2a1 Manba Mapk13 Mbd1 Mcm2 Mcts1 Mdfic Me3 Med20 Mepe Mix23 Mlf1 Mllt10
Mlxip Mos Mrpl52 Mrps2 Mthfd2l Mtus1 Mybphl Mylk3 Myog Naaladl2 Ncapd3 Nek1 Nfib Nfic Nlrp2 Nmrk2 Nol10 Nop10 Notch1 Npnt Nrk Ntng2 Nuak2 Nudt22 Nup133
Nup214 Nup54 Or2v2 Or4e2 Or51f2 OR51T1 OR7A17 Or8d4 Otop2 Otud4 P3h2 Pacrg Pacsin3 Paip1 Patj Pcdh9 Pcdhb16 Pde7a Pdhx Pfkfb2 Plcxd3 Plin1 Plxdc1 Polg Polr3a
Ppargc1b Ppil4 Ppm1h Ppp1r3d Ppp3cc Prcp Prrt3 Prss56 Psd4 Ptcd3 Pygo2 Rab3ip Rab5c Rad52 Rap1b Rbl2 Pan2 Reep4 Rhoh Rhou Rigi Rims4 Ripor3 Rnf166 Rpa1
Rpp14 Rps6ka3 Rpusd3 Rwdd1 Sclt1 Scn8a Scnn1b Scrn3 Scrt2 Selenoi Septin5 Serf2 Serpina7 Sh3pxd2a SIAH1 Siah2 Skic8 Slc25a37 Slc25a46 Slc34a3 Slc4a5 Slc6a8 Slu7 Smc2 Smg6
Sntn Sstr3 Ssu72 St6galnac3 Stag1 Stard10 Stk39 Sucnr1 Supt7l Syde1 Syncrip Taf1b Taf2 Tarm1 Tdrd9 Thg1l Tigd5 Tmc2 Tmem232 Tmem45a Tmem69 Tmprss4 Tomm22 Tpcn1 Traf1
Trim33 Trim37 Tspan12 Ttpa Tubd1 Uba3 Ube2g1 Ubxn8 Ugt1a6a Usp48 Vps13a Wdr44 Wrap53 Wwp1 Zbbx Zc3h8 Zcchc4 Zfp212 Zfp62 Zkscan3 Zmat3 ZNF175 ZNF180 ZNF438 Zp3
